Organism: Homo sapiens
Source: Harmonizome dataset GO Biological Process Annotations 2025
Set type: biological process
Association: gene-biological process associations from curated gene annotations
Measurement: association by literature curation

Genes (53):
- AKT1 (AKT serine/threonine kinase 1)
- CASTOR1 (cytosolic arginine sensor for mTORC1 subunit 1)
- CLEC16A (C-type lectin domain containing 16A)
- CSNK1A1 (casein kinase 1 alpha 1)
- CUL3 (cullin 3)
- EP300 (EP300 lysine acetyltransferase)
- FLCN (folliculin)
- FNIP1 (folliculin interacting protein 1)
- FNIP2 (folliculin interacting protein 2)
- GPR137 (G protein-coupled receptor 137)
- GPR137B (G protein-coupled receptor 137B)
- GPR137C (G protein-coupled receptor 137C)
- GPR155 (G protein-coupled receptor 155)
- KLHL22 (kelch like family member 22)
- LAMTOR1 (late endosomal/lysosomal adaptor, MAPK and MTOR activator 1)
- LAMTOR2 (late endosomal/lysosomal adaptor, MAPK and MTOR activator 2)
- LAMTOR3 (late endosomal/lysosomal adaptor, MAPK and MTOR activator 3)
- LAMTOR4 (late endosomal/lysosomal adaptor, MAPK and MTOR activator 4)
- LAMTOR5 (late endosomal/lysosomal adaptor, MAPK and MTOR activator 5)
- LARS1 (leucyl-tRNA synthetase 1)
- LONP1 (lon peptidase 1, mitochondrial)
- MAT2A (methionine adenosyltransferase 2A)
- MIOS (meiosis regulator for oocyte development)
- OGT (O-linked N-acetylglucosamine (GlcNAc) transferase)
- OTUB1 (OTU deubiquitinase, ubiquitin aldehyde binding 1)
- OTUD5 (OTU deubiquitinase 5)
- PIH1D1 (PIH1 domain containing 1)
- PIP4P1 (phosphatidylinositol-4,5-bisphosphate 4-phosphatase 1)
- PRMT1 (protein arginine methyltransferase 1)
- RBX1 (ring-box 1)
- RHEB (Ras homolog, mTORC1 binding)
- RNF167 (ring finger protein 167)
- RPS6KB1 (ribosomal protein S6 kinase B1)
- RRAGA (Ras related GTP binding A)
- RRAGB (Ras related GTP binding B)
- RRAGC (Ras related GTP binding C)
- RRAGD (Ras related GTP binding D)
- SAMTOR (S-adenosylmethionine sensor upstream of mTORC1)
- SEC13 (SEC13 homolog, nuclear pore and COPII component)
- SEH1L (SEH1 like nucleoporin)
- SESN2 (sestrin 2)
- SIK3 (SIK family kinase 3)
- SLC38A9 (solute carrier family 38 member 9)
- SRC (SRC proto-oncogene, non-receptor tyrosine kinase)
- SRMS (src-related kinase lacking C-terminal regulatory tyrosine and N-terminal myristylation sites)
- STAMBPL1 (STAM binding protein like 1)
- SYK (spleen associated tyrosine kinase)
- TBK1 (TANK binding kinase 1)
- USP32 (ubiquitin specific peptidase 32)
- USP4 (ubiquitin specific peptidase 4)
- WAC (WW domain containing adaptor with coiled-coil)
- WDR24 (WD repeat domain 24)
- WDR59 (WD repeat domain 59)

Gene set: positive regulation of TORC1 signaling
Link: http://amigo.geneontology.org/amigo/term/GO:1904263
